GO term: Rpd3S complex
Species: Nakaseomyces glabratus CBS 138
Database: Gene Ontology annotations
Description: A eukaryotically conserved histone deacetylase complex which deacetylates histones across gene coding regions. Composed of a catalytic histone deacetylase subunit, a chromodomain protein, a SIN3 family co-repressor, and a WD repeat protein (Clr6p, Alp13p, Pst2p, and Prw1p respectively in Schizosaccharomyces; Rpd3p, Sin3p, Ume1p, Rco1p and Eaf3 in Saccharomyces; homologs thereof in other species).
Identifier: GO:0032221
Synonyms: Clr6 histone deacetylase complex II; Clr6 histone deacetylase complex II'; Clr6-CII complex; Clr6S complex; Rpd3C(S); Rpd3S
Parent terms: is a Sin3-type complex
Aspect: cellular component
Evidence codes: IEA electronic annotation

Genes annotated directly (1):
- RPD3 (histone deacetylase RPD3): part of, IEA
